Transcription factor: MTERF4 (mitochondrial transcription termination factor 4)
Species: Homo sapiens
Database: ChEA3, GTEx co-expression library
Content: the 300 genes whose expression follows the factor's most closely across GTEx samples

Co-expressed genes (300):
TRMT9B, GOLGA8A, SNRNP70, ZNF493, AKT2, ZNF182, ZNF767P, TUBGCP6, EPM2AIP1, KCNC3, RAD51-AS1, ING5, ZNF334, HECTD4, MRNIP, MUTYH, PNISR, MORN1, LINC01089, OSGEP, ZNF418, TSC1, ZNF606, ZNF133, ZNF549,
CROCCP3, LUC7L3, TMEM120B, DDX17, ZNF528, ZNF862, ANKS6, ZNF551, TLE2, FRMPD3, C10orf95-AS1, RPAP2, ZNF605, TMEM147-AS1, DDX56, ZNF248, ZNF594, TRIM52, AFG3L1P, USP49, POGZ, SYNE4, TPCN1, MSANTD2, PPP1R3E,
ZNF776, BRICD5, RIC3, RBM4B, MKRN7P, ZNF75A, ARVCF, ZNF251, CCNL2, ZNF497, UBAP1L, SPIN3, ZFP62, DDX31, CLK4, MZF1, ATN1, ZBTB46, GLCCI1, ZSCAN30, SMARCC2, ZNF337, LENG8, KMT5B, LINC01508,
GOLGA8B, CIRBP, PATZ1, NEURL4, SH2B1, PRMT7, VARS2, ZNF253, PAN2, PI4KB, ZNF780B, RBM10, PCED1A, ZNF793, LUC7L, PLCG1, WSCD2, GRIN2C, PLA2G4B, LINC01772, PPIP5K1, WDR59, METTL3, PLEKHD1, CNTN6,
ZNF875, C2CD5, TAS2R4, RNPC3, TSC2, PAXIP1-DT, UCKL1, GPATCH8, ZNF419, SRSF5, MAMDC4, KLHL3, CAPN10-DT, NEIL1, ANKZF1, MTCL2, SH3BP5-AS1, UNKL, GGA2, CCDC183-AS1, VN1R1, PLEKHH1, ZNF436-AS1, SRRM2, C20orf204,
MCM3AP-AS1, ZNF638, MATCAP1, ZNF814, INPP5J, ZNF175, CCDC57, ZNF76, TIA1, HNRNPA1L2, RNF170, FGF17, RBFADN, MAPK8IP3, ZNF785, SLC35F4, ZNF211, RMST, RBM39, DFFB, ZNF83, GGT7, MRPS25, SPOUT1, TMEM266,
CHD7, SYNE1, PAXIP1, E4F1, PRPF39, KCNAB3, CNPY1, NDUFA6-DT, WBP1, SPG7, PRPF3, PHEX-AS1, EME2, PAX8, HINFP, MHENCR, HIRA, TSHR, CEP95, UPF3A, AFAP1L2, BARHL2, HOOK3, MAPK8, ZGLP1,
ALS2, ZNF589, CACNA1A, USP45, ZNF32-AS1, VSX1, GRM4, MTERF2, ZNF302, EN2, PRTG, ZNF250, LCN12, EZH1, GPRASP1, CPLANE1, MIR124-1HG, ZNF789, ZNF721, STXBP5L, SLC26A5, ZIC4, PRPF38B, TG, CDH15,
RBM19, EML5, IYD, PRR35, SHF, MED23, DROSHA, NICN1, FCSK, ZNF37BP, ZNF671, CELF1, ZNF532, RXRB, KCNK9, PPFIA4, NR2C1, TMC2, SLC26A7, NKX2-1, TMEM145, LINC00304, LCN8, CCDC175, ZIC5,
LDLRAP1, CBLN1, CRYGN, WDR6, ZNF512B, PRRT2, TMEM50B, CCNP, TARBP1, MCF2L, FAHD2A, KLF3-AS1, NINL, TRIM67, SEC31B, LNCNEF, SAFB2, SFI1, OGT, QTRT1, PCBP4, DISP2, ZNF37A, ZNF692, ZSCAN26,
ZIC3, MIR4453HG, MTCL1, CBLN3, NSUN5P1, REV1, THOC1, RBM5, ZNF226, ZNF506, PAXBP1, GTF3C5, MYT1, PIDD1, PRKCZ-AS1, IDUA, ZFYVE28, UNCX, CPAP, CLUHP3, DOP1A, ZNF135, SLC25A27, ZNF521, XKR7,
SMG1P7, GABRA6, NEUROD1, TMEM178A, CHD6, ZNF547, MAP3K12, DMTF1, ZNF157, RING1, KCNC1, ZNF30, ZNF827, MMP24, CAMKK2, ZNF540, COL27A1, MAB21L1, ZNF783, IFT140, TARBP2, ABCC10, STAG3L5P, RBM25, RBM26
